# DMRTA1 (DMRT like family A1)

Organism: Homo sapiens
Source: ChEA3 tissue library, skin
Content: genes co-expressed with the factor in samples of this tissue

Co-expressed genes (299):
SLC26A2, RP11-697E23.1, RP11-467M13.3, SYTL5, RP11-601H16.1, RP11-381O7.3, OR51B2, AL121578.5, ITGA1, SRSF1P1, RPP40P1, ALK, AC073091.2, RP11-42L13.3, MYH4, SOX5, OR51B3P, NBPF5P, FP325317.1, ATXN3L, RP11-236F9.2, MYH13, AC000374.1, TUBB8P1, OR51I1,
PHACTR2P1, SUCLA2P2, GS1-600G8.4, PES1P1, OR10D3, OR8G1, GOLGA2P11, RP11-419C19.1, RP11-460N11.2, EYA4, RP11-335E8.1, RP11-299H22.3, SH3TC2, RP11-574E24.3, MYH1, CTD-2269E23.3, H2AP, RP11-275A14.1, PMPCAP1, DUXAP9, COL19A1, OR8G2P, RP13-146A14.1, PPFIBP1, WI2-88277B6.1,
BNIP3P4, PFKFB4, AQP7P1, PCSK1, WDR27, PCDHA8, RPL32P14, OR52D1, EIF3FP1, OR51M1, OR51B8P, RP11-419C19.3, OR8D1, MTAP, OR8B2, INPP5F, NPAS2, SLITRK5, ZNF355P, OGT, SLC5A3, OR8X1P, AC104389.31, AC012512.1, GRAMD1B,
SALL4P1, OR51B6, PCDHA3, CTD-2269E23.2, OR51Q1, AKAP8P1, OR8B6P, OR8B10P, AL121578.7, PCDHA7, OR51K1P, FOXR2, OR8D2, OR8B4, ACTBL2, MED15P1, TPTE, OR51A10P, RP13-492C18.2, NF1P6, OR8G3, MOSMO, ACP6, AQP7P2, OR8C1P,
BAGE2, RYR2, SLC25A24P1, OR8B8, UHRF2, ITGB3, SMG1P5, NBPF4, SUCLG2P4, OR51I2, POLR2J2, MMP16, RP11-702C7.1, RAC1P9, SLC16A6P1, RP11-498E11.2, ANKRD30A, RP11-536C10.10, MZF1, E2F6P3, TMPRSS5, POTEE, CTD-2134P3.2, DPY19L3, PDZD9,
AC009310.1, SORCS1, AC098826.5, RP11-262H14.5, OR51J1, PDCD11, NFYAP1, TXNL1P1, MS4A13, BX004987.1, OR8B9P, AL589743.1, OR51B5, AGMO, OR8B1P, POTEG, KCNV2, BMS1P13, AQP7, RP11-378I6.2, POTEI, OR8A2P, ABCC6P1, IGKV1OR-3, PCDHA10,
MED15P7, RP11-42L13.2, PHB2, RP11-378I6.3, TRAF1, SLC6A10P, OR8Q1P, BMS1P22, GRIA2, AACSP1, ITGA10, NBEA, ZFPM2, PCDHA2, BIRC6, LA16C-3G11.7, AL356585.1, AL356585.2, COL9A3, MYSM1, VENTXP3, RP11-1415C14.3, CYCSP6, RP11-15J10.8, RP11-454P7.1,
CEMIP2, CCDC144NL, AP000769.1, CSPG4, THADA, RHPN1, AC136616.1, AL050303.11, OR6L2P, CREBZF, RP4-789D17.4, NTN3, AC002075.3, NSUN5P1, MORC4, SNX18P12, POU2F1, HERC2P2, GTF2IP13, TUFMP1, WASH5P, SPICE1, UCN2, DNM1, GAMTP2,
CDRT15P5, MELTF, MOCOS, RP11-313J2.1, SERPINE2, DNHD1, TP53TG3HP, CCDC144BP, GLYCAM1, ZNF697, HSD3BP3, COA1, MEOX2, PARP8, RP11-167P23.4, TAS2R3, PCDHA6, RP11-536C10.26, NF1P8, DYNC2H1, PHB1P13, CHRM3, ADAM22, AP000705.6, RP11-373A6.1,
RBM39, CENPIP1, SLFNL1, RP11-366M4.14, RP11-124L9.2, SPATA31C2, SLC25A24P2, BICD1, FAM186B, VN1R66P, AK3P4, BMS1P10, TFAP2B, GOLGA8A, KDM4C, OR5AW1P, DCAF8, CH17-38B12.4, FAR2P4, ART3, PCDHA5, FAR2P1, ERBB3, URB1, GRAMD4P2,
OR51AB1P, PCDHA9, RP11-419L9.1, HERC2P10, HPN, OR3D1P, CTD-2516K3.3, LRATD2, SNX18P25, POTEH, TMEM161B, CLPSL1, SLC26A1, ZNF780B, HGF, OR13G1, CCDC14, PCDHA11, SRGAP2, DPPA3P3, SAGE1, RP11-59D5__B.3, TBX10, ANKRD18A, RAB26,
CCNL2, TMTC2, AC087499.5, RP11-345K9.3, RP11-288C17.1, KHDC4, UGGT2, SSUH2, HEMK1, RP11-268G12.2, SNX18P3, OR8G5, UBR4, TANC2, HEATR1, AVPR2, VN1R53P, HOXB6, SHROOM4, RP11-313M3.1, EPHA3, PABPC1L, STX16, AC009477.7
